Cell type: T helper 1(Th1) cell, Lymph node, Hodgkin Lymphoma
Species: Homo sapiens
Database: CellMarker 2.0
Cell Ontology: CL:0000545
Papers: Single-Cell Transcriptome Analysis Reveals Disease-Defining T-cell Subsets in the Tumor Microenvironment of Classic Hodgkin Lymphoma. Cancer discovery 2019 (PMID 31857391)
Tissue: Lymph node
Condition: Hodgkin Lymphoma

Marker genes (2):
- IFNG (interferon gamma): experiment (PMID 31857391)
- TBX21 (T-box transcription factor 21): experiment (PMID 31857391)
